# primary miRNA binding (GO:0070878)

Organism: Rattus norvegicus
Source: miEAA, GO Annotations indirect mature

microRNAs (4):
rno-miR-124-3p rno-miR-133a-5p rno-miR-17-5p rno-miR-98-5p
